Relations of Homo sapiens FCF1 in curated interaction databases, through Pathway Commons

FCF1 interacts with ACP3 (IntAct/BioGRID) [PMID 28514442, 33961781]; ALOX12B (BioGRID) [PMID 33961781]; APP (BioGRID) [PMID 21244100]; ARG1 (IntAct/BioGRID) [PMID 28514442]; ASPRV1 (IntAct/BioGRID) [PMID 28514442, 33961781]; BCCIP (IntAct/BioGRID) [PMID 32296183]; BLMH (BioGRID) [PMID 33961781]; CALML3 (IntAct/BioGRID) [PMID 28514442]; CALML5 (IntAct/BioGRID) [PMID 28514442, 33961781]; CAPG (BioGRID) [PMID 33961781]; CASP14 (IntAct/BioGRID) [PMID 28514442, 33961781]; CNBP (IntAct/BioGRID) [PMID 28514442]; CRABP2 (IntAct/BioGRID) [PMID 28514442]; CRYAB (IntAct/BioGRID) [PMID 28514442, 33961781]; CST6 (IntAct/BioGRID) [PMID 28514442]; DDRGK1 (BioGRID) [PMID 32160526]; DDX39A (BioGRID) [PMID 32393512]; DGCR8 (IntAct/BioGRID) [PMID 28514442]; DMKN (IntAct/BioGRID) [PMID 28514442, 33961781]; ENDOU (IntAct/BioGRID) [PMID 28514442, 33961781]; EPPK1 (IntAct/BioGRID) [PMID 28514442, 33961781]; EVPL (IntAct/BioGRID) [PMID 28514442, 33961781]; FGFBP1 (BioGRID) [PMID 33961781]; FHIP1B (IntAct) [PMID 34882091]; FLG (IntAct/BioGRID) [PMID 28514442, 33961781].
FCF1 interacts with FOXA1 (BioGRID) [PMID 27926873]; GPATCH4 (IntAct/BioGRID) [PMID 28514442]; H1-4 (BioGRID) [PMID 33961781]; HAL (IntAct/BioGRID) [PMID 28514442, 33961781]; HNF4A (BIND) [PMID 14988562]; HNRNPU (IntAct/BioGRID) [PMID 26496610]; IFI16 (BioGRID) [PMID 25693804]; IGHG2 (IntAct) [PMID 28514442]; IL1RN (IntAct/BioGRID) [PMID 28514442, 33961781]; IVL (IntAct/BioGRID) [PMID 28514442, 33961781]; KLK10 (IntAct/BioGRID) [PMID 28514442, 33961781]; KLK7 (IntAct/BioGRID) [PMID 28514442, 33961781]; KPRP (IntAct/BioGRID) [PMID 28514442, 33961781]; LGALS3 (IntAct/BioGRID) [PMID 28514442, 33961781]; LGALS7 (IntAct/BioGRID) [PMID 28514442, 33961781]; LGALS7B (IntAct/BioGRID) [PMID 28514442, 33961781]; LGALSL (IntAct/BioGRID) [PMID 28514442]; LYPLA1 (IntAct/BioGRID) [PMID 28514442]; MAGEB2 (BioGRID) [PMID 33961781]; ME1 (IntAct/BioGRID) [PMID 28514442, 33961781]; MECP2 (IntAct/BioGRID) [PMID 28514442]; MYCN (BioGRID) [PMID 35013218]; MYH14 (IntAct/BioGRID) [PMID 28514442]; MYH9 (IntAct/BioGRID) [PMID 26496610]; NCCRP1 (IntAct/BioGRID) [PMID 28514442, 33961781].
FCF1 interacts with NEFH (IntAct/BioGRID) [PMID 28514442]; NR2C2 (BioGRID) [PMID 30463901]; P4HA1 (IntAct/BioGRID) [PMID 30021884]; PKP1 (IntAct/BioGRID) [PMID 28514442, 33961781]; PKP3 (IntAct/BioGRID) [PMID 28514442, 33961781]; POF1B (IntAct/BioGRID) [PMID 28514442, 33961781]; PPL (IntAct/BioGRID) [PMID 28514442, 33961781]; PPP2R5B (BioGRID) [PMID 28514442]; PRKRA (BioGRID) [PMID 33961781]; PYCARD (IntAct/BioGRID) [PMID 28514442, 33961781]; RAB5B (IntAct/BioGRID) [PMID 28514442, 33961781]; RAF1 (BioGRID) [PMID 36244648]; RBM4B (IntAct/BioGRID) [PMID 26186194, 28514442]; RNASE7 (IntAct/BioGRID) [PMID 28514442]; RPL11 (BioGRID) [PMID 33961781]; RPL13 (BioGRID) [PMID 33961781]; RPL18 (IntAct/BioGRID) [PMID 28514442]; RPL30 (IntAct/BioGRID) [PMID 28514442]; RPL31 (BioGRID) [PMID 33961781]; RPL35 (BioGRID) [PMID 33961781]; RPL4 (BioGRID) [PMID 33961781]; RPL7A (BioGRID) [PMID 33961781]; RPS2 (IntAct/BioGRID) [PMID 26186194, 28514442]; SART3 (IntAct/BioGRID) [PMID 28514442]; SBSN (IntAct/BioGRID) [PMID 28514442, 33961781].
FCF1 interacts with SDR9C7 (IntAct/BioGRID) [PMID 28514442, 33961781]; SERPINA12 (IntAct/BioGRID) [PMID 28514442, 33961781]; SERPINB13 (BioGRID) [PMID 33961781]; SERPINB2 (IntAct/BioGRID) [PMID 28514442, 33961781]; SERPINB5 (IntAct/BioGRID) [PMID 28514442, 33961781]; SERPINB8 (IntAct/BioGRID) [PMID 28514442, 33961781]; SPDYC (IntAct/BioGRID) [PMID 32296183]; SRPK2 (IntAct) [PMID 23602568]; SRSF1 (BioGRID) [PMID 33961781]; SULT2B1 (IntAct/BioGRID) [PMID 28514442, 33961781]; SURF6 (BioGRID) [PMID 33961781]; TM9SF4 (IntAct/BioGRID) [PMID 26496610]; TREX2 (IntAct/BioGRID) [PMID 28514442, 33961781]; TRIM25 (BioGRID) [PMID 29117863]; TRIM29 (IntAct/BioGRID) [PMID 28514442, 33961781]; UTP23 (BioGRID) [PMID 28082392]; YOD1 (IntAct/BioGRID) [PMID 28514442, 33961781]; ZRANB1 (BioGRID) [PMID 35944360].